# intestinal microvilli variant

Organism: Caenorhabditis elegans
Source: WormBase phenotype annotations

Any variation in the formation of intestinal microvilli. Microvilli are actin-based cellular structures that form plasma membrane projections into the extracellular space and whose specialized shape provides increased cellular surface area. Microvilli are a crucial component of the terminal differentiation process for many epithelial cell types, usually ones that play an absorptive or filtering role.

Genes whose perturbation gives this phenotype (1):
- act-5 (Actin): (RNAi) WBPaper00025171

Identifier: WBPhenotype:0001831
Parent terms: is a intestinal cell development variant
